H3K27me3_Neurosphere Cultured Cells Ganglionic Eminence Derived
Homo sapiens, Harmonizome dataset Roadmap Epigenomics Histone Modification Site Profiles

Set type: histone modification site profile
Association: gene-histone modification site profile associations by modification of histone near gene in cell or tissue
Measurement: histone DNA-binding by ChIP-seq

Genes (262):
HTR1E HMGCLL1 OR8B12 GPR50 FSCN2 CXCL10 P2RX2 DCX SNAI3 PLEKHG7 OR10H1 MEOX2 QRFPR SLC35F3 TFR2 TCEAL2 NKX6-1 NUP210P1 NKAIN2 TLCD4-RWDD3 GALNT13 GDF10 MMP24 GDPD5 MT1A
SYT10 PRTN3 MEGF6 GIPC3 CTSL3P UGT1A5 PCSK9 TRAPPC3L KSR2 CHD5 SLC17A4 DKK2 SGCZ GARIN4 ADGRA2 DOC2B CGNL1 RPL23P8 FAM174B RNF125 FAM187B ABR UGT8 CD3D HRC
NEUROD4 ADAMTS14 TBC1D30 CHRNB2 ST6GALNAC1 FRRS1L PIP5K1P1 PRSS57 MATN3 GATA4 DNAJA1P5 OTOS MTMR7 ACCSL TAFA2 MIR496 SFTA3 SCIN PAK6-AS1 ELSPBP1 BATF3 PRSS56 KCNJ15 PMP22 UNC5C
LRIT2 SLC35D3 BEGAIN TMEM235 TUBAL3 LIN28A CTSS ERICH5 MT1G LMX1A RARB IL31RA GCM2 KCTD8 ESRP2 GALNTL6 FGFBP1 RSPO2 DCHS2 MAB21L3 MYF5 MIR1179 NMUR1 LRRC2 CNTN4
LINC00112 PTGDR DOCK8 ARHGDIG DIAPH2 FREM3 MIR3150B VSIG2 CNGA3 IFNA14 SLC7A4 NRIP3 COL21A1 OTP ADGRG2 CDH12 SRD5A2 AHNAK DDIT4L TRIM43 FOXC1 ZG16B SNX31 C1QTNF12 RGL3
HHIPL1 CLMP MARK2P9 MARCHF1 CNTN2 PATE3 INSL4 GAS7 MIR4291 HCRTR2 PIEZO2 ALG13 SLA RGS4 LOC646999 DPY19L2P4 FBXO41 FRMD7 ZSCAN18 SLC22A2 KCNH1 ITGB3 BMPER HMGCS2 FLT1
PTCHD4 MPZ ELOVL3 SLC16A3 TRPC6 CRYBB2 EPCAM RNF222 GNA14 PITPNM3 KRTAP1-5 IL17A PRAMEF11 VWF CD22 LOC283299 RASL10A GIPC2 TNFAIP2 FOXI3 NOTUM APBB1IP LOC63930 ADAMTS19 PANX3
SP7 GRHL1 MYMK TPH2 ADGRE2 PRR35 F11R OR7E91P AP1M2 MUC4 SYNGR3 CYP2B7P SLC34A2 COL2A1 PTGS2 ATP8B1 NPFFR1 SEPTIN9 COL15A1 MMP28 KLRG2 CDON COL12A1 HAP1 MIR526B
IFNA7 SHISA3 CRCT1 LRRC43 CA5A SLCO2A1 OR4E2 MYH13 OR1N1 SEPTIN4 STAC GJA10 NFASC TEKT1 TBL1X DUOX2 PROKR2 CFAP45 TTLL10 C2orf66 HOTAIR GPR139 ADGRF5 CDKN2A-AS1 SSTR2
CLDN9 COX6B2 TNMD BEST2 NPHS2 KCNV1 ZNF366 SHROOM1 CACNA1G CDCP1 ESYT3 ADAMTS17 INSM1 CNNM1 TUBBP5 LOC392196 SACK1C WDR72 NIPAL4 ACSM1 CD72 SALL4 SNAP91 SEMA3F EFCAB5
TLR2 MIR3150A VN1R10P VAT1L TLR7 TTC22 CDRT7 STMN2 FPR1 CA8 MARCHF11 HTR2C
